# congenital diarrhea 6

Organism: Mus musculus
Source: Alliance of Genome Resources disease annotations
Evidence codes: IEA electronic annotation

A congenital diarrhea characterized by mild, early-onset chronic diarrhea that has material basis in heterozygous mutation in the GUCY2C gene on chromosome 12p12.

Associated genes (1):
- Gucy2c (guanylate cyclase 2c): implicated via orthology, IEA based on GUCY2C (Hsa)

Identifier: DOID:0060780
Synonyms: chronic diarrhea due to guanylate cyclase 2C overactivity; chronic diarrhoea due to guanylate cyclase 2C overactivity; congenital diarrhoea 6; DIAR6; diarrhea 6
Parent terms: is a autosomal dominant disease; is a congenital diarrhea
